Therapeutic Target Database, clinical trial target

Drugs by highest clinical status
Phase 2: RGN-259 (modulator)


Target: Actin (ACT)
